Abnormal Survival MP:0010769
Mus musculus, Enrichr library MGI Mammalian Phenotype Level 4 2024

Set type: genes associated with a phenotype
Resource: http://www.informatics.jax.org/

Genes (20):
- Ing2 (inhibitor of growth family, member 2)
- Ppm1b (protein phosphatase 1B, magnesium dependent, beta isoform)
- Phf13 (PHD finger protein 13)
- Ntrk2 (neurotrophic tyrosine kinase, receptor, type 2)
- Gnao1 (guanine nucleotide binding protein, alpha O)
- Atp7a (ATPase, copper transporting, alpha polypeptide)
- Dlk1 (delta like non-canonical Notch ligand 1)
- Tbrg1 (transforming growth factor beta regulated gene 1)
- Alkbh1 (alkB homolog 1, histone H2A dioxygenase)
- Osr1 (odd-skipped related transcription factor 1)
- Slc6a5 (solute carrier family 6 (neurotransmitter transporter, glycine), member 5)
- Hnrnph2 (heterogeneous nuclear ribonucleoprotein H2)
- Mir1a-2 (microRNA 1a-2)
- Cacna1a (calcium channel, voltage-dependent, P/Q type, alpha 1A subunit)
- Gpat4 (glycerol-3-phosphate acyltransferase 4)
- Kit (Kit proto-oncogene receptor tyrosine kinase)
- Tyr (tyrosinase)
- Gstk1 (glutathione S-transferase kappa 1)
- Uqcrfs1 (ubiquinol-cytochrome c reductase, Rieske iron-sulfur polypeptide 1)
- Hhex (hematopoietically expressed homeobox)
